Organism: Gallus gallus
Source: Gene Ontology annotations
Aspect: biological process
Evidence codes: IBA biological aspect of ancestor; IDA direct assay; IEA electronic annotation; ISS sequence or structural similarity

Genes annotated directly (14):
- BDNF (brain derived neurotrophic factor): involved in, IDA (occurs in preoptic area) PMID:19046370
- CRYAA (crystallin alpha A): involved in, IBA
- CRYAB (crystallin alpha B): involved in, IBA
- DNMT3A (DNA methyltransferase 3 alpha): involved in, IDA (occurs in preoptic area) PMID:19046370
- HSF1: involved in, IDA PMID:9716376
- HSF3: involved in, IDA PMID:21813737; IDA PMID:9716376
- HSP90AA1: involved in, IDA (occurs in kidney; occurs in liver; occurs in heart) PMID:19735020; IDA (occurs in pectoralis major) PMID:25239533; IDA PMID:9716376
- HSPA2: involved in, IDA (occurs in pectoralis major) PMID:25239533; IDA PMID:6513924; IDA PMID:9716376
- HSPB1: involved in, IDA PMID:10437787; IDA PMID:2071672; IBA
- HSPB2: involved in, IBA
- IGF1 (insulin like growth factor 1): involved in, IDA PMID:11404306; IEA
- LOC107051134 (creatine kinase M-type-like): involved in, IDA PMID:8525081
- NR3C1 (nuclear receptor subfamily 3 group C member 1): involved in, IDA (occurs in pectoralis major) PMID:25239533
- PSIP1 (PC4 and SFRS1 interacting protein 1): involved in, IEA; ISS

Genes annotated directly: involved in, IEA (12):
- DNAJA4
- GCLC (glutamate-cysteine ligase catalytic subunit)
- MTOR (mechanistic target of rapamycin)
- DNAJA1
- LOC425431 (dnaJ homolog subfamily A member 1-like)
- DNAJA2
- A0A8V0XYT6
- LRP11 (LDL receptor related protein 11)
- EIF2B5 (eukaryotic translation initiation factor 2B subunit epsilon)
- TRPM2 (transient receptor potential cation channel subfamily M member 2)
- DNAJA3
- NOS1 (nitric oxide synthase 1)

Further genes annotated to more specific terms (22):
A0A8V0XAB0, ANO1, BAG3, CDK1, DHX36, DNAJB1, HIKESHI, HMOX1, HSBP1, HSP90AB1, HTRA2, IER5, NUP160, PDCD6, RBBP7, SLU7, SUMO1, TCIM, TPR, TRPV1, TRPV4, YWHAE

GO term: response to heat
Any process that results in a change in state or activity of a cell or an organism (in terms of movement, secretion, enzyme production, gene expression, etc.) as a result of a heat stimulus, a temperature stimulus above the optimal temperature for that organism.
Identifier: GO:0009408
Parent terms: is a response to stress; is a response to temperature stimulus
Child terms with annotated genes: heat acclimation (2); cellular response to heat (27)
